# Slc25a3

Organism: Mus musculus
Source: miEAA, miRTarBase mature

microRNAs (2):
mmu-miR-141-3p, mmu-miR-340-5p
